Organism: Homo sapiens
Source: DSigDB
Evidence: PubChem bioassay activity

Targets (3):
- HSPB1 (heat shock protein family B (small) member 1)
- NR0B1 (nuclear receptor subfamily 0 group B member 1)
- PPARG (peroxisome proliferator activated receptor gamma)

Compound: DIBUTYL MALEATE
